# CL-11

Organism: Homo sapiens
Source: Harmonizome dataset Klijn et al., Nat. Biotechnol., 2015 Cell Line Gene Expression Profiles
Set type: cell line
Association: gene-cell line associations by differential expression of gene across cell lines
Measurement: gene expression by RNA-seq

Human lung adenocarcinoma cell line. (BRENDA Tissue and Enzyme Source Ontology, BTO_0003341)

High expression (692):
SUGCT, SLC71A2, LGALSL, PAPSS1, KIZ, USP6NL, BCL2L15, CRYZ, LMBR1, CKMT2, EXOC1, SMC1B, OSBPL6, AVEN, LUZP6, MTPN, PAM, ANKMY2, C3orf52, AXIN2, KITLG, CYP2U1, PCOTH, STT3B, RPLP0P2,
AIMP1, C1QTNF9B, RNF103, BZW2, RHBDD2, FANCI, PDP1, UGP2, CDK8, UBE3C, MYO1D, GOLGA7B, CYP3A5, CLOCK, NCAPG2, RPA2, TMEM106B, EXOC4, GLCE, KDM7A-DT, ENDOD1, CBX3, RAC1, PPP1R36, LOC100506746,
LRIF1, BMP4, VPS54, NUP205, FAM111B, CCNO, C4orf36, S100A5, PRKRA, GLS2, CDK1, ARHGAP18, MYH7B, ARL4A, AP1S1, CDKN3, CYB5B, AP4B1-AS1, SLC7A8, LOC100131347, IFRD1, C1GALT1, KRR1, BRME1, MEPCE,
AP4B1, PLXDC1, SECTM1, VGF, FAM111A, PDE4D, HS2ST1, ZDHHC2, GPSM2, RHEB, PPP2R1B, SNX13, CNTD1, GNPDA1, GAA, DENND4C, ANKEF1, POR, PHLDA1, OXR1, FUCA1, BCL6B, NDUFA6, BIK, POLR1F,
CATSPERZ, CUL1, IL23A, H19, KBTBD2, NDUFA12, DPYSL2, LOC90784, RAP1GDS1, ADAP1, LRRC42, GSAP, PAQR4, NLK, TFR2, SYNGR3, TES, WASHC3, PIWIL4, ALPK3, HSPA4L, MELK, KLHL35, TNFRSF1B, SERPINI1,
NECTIN3, ASF1B, OSBPL3, ACTR3B, NMU, LAMA2, AOPEP, SYTL2, TNPO3, DHRS4-AS1, DNAH12, TSPAN5, CDKN1C, THAP10, NOTUM, CDIN1, PSMA2, SRRM3, GSTM4, TTC39A, LYRM9, ATRIP, TACR2, ATP6AP1L, SGO1,
EHHADH, HOXB7, CYCS, DNAJB1, RFC2, FOXJ2, ORC5, SLC25A3, THNSL1, PRKAR1B, TYW3, GTF2IRD1, CHCHD3, ABCA17P, GNAL, ATP6V0E2-AS1, BAMBI, LGALS3, TCF7, EXPH5, SLC2A8, TMEM64, MIR4750, FAM47E-STBD1, HSP90AA1,
SH3GLB1, SIK2, PARP6, IFITM10, CCDC148, TCF20, IL32, CMTM6, RELL2, RFC5, MANEAL, PDE12, WWP1, TASOR, AMACR, STBD1, MIOS, MIP, COLGALT2, HSDL1, PITX1, CIMIP2A, GRSF1, DUS4L, IAH1,
C1QTNF3-AMACR, ACER2, EIF5A2, TBC1D4, CACUL1, NDFIP1, C16orf46, CPLX1, DLD, NR1D2, EXOSC7, LRRC49, HTATIP2, PTCD3, CYP3A7, CENPN, ADIRF-AS1, ADIRF, RNF32, ATP5MF-PTCD1, DHRS7B, PCSK6, SYCE2, ABHD6, NF1,
TMEM185B, RPP30, MPL, STK17B, CTNNAL1, SNU13, ARF5, TMEM245, GSTP1, BID, XPO1, PDAP1, ESAM, DCTD, SYT7, KIF23, SMPDL3B, VPS33B, CCNI2, EHHADH-AS1, HSPA12A, MIPEP, CISD1, ICA1, COPS6,
ZNF277, TOMM34, C2orf69, SOWAHC, NKD1, ARMC10, DDX56, DOCK4, COA1, CAPZA2, STYXL1, TRAPPC4, RAB11A, MIR4700, STARD3NL, BAG1, FOXN3-AS1, TMEM60, LHX4, AHR, CGREF1, MRPL16, IPMK, RCCD1, MLEC,
CDCA2, ATP6V0E2, ABHD11, CYP27B1, RPP25, FASTKD4, RRM2, MSLN, ZP3, KASH5, ATL1, MT-CO1, SSX2IP, GTPBP10, LOC284023, ITPKA, RRAGA, DHRS7, MSX1, SMAD1, PKNOX1, ST7-OT3, EIF5, TERF2, UBE2E2,
LAMTOR5, DBF4, GSTM1, ATP6V1F, TUBA8, MDH2, CDK4, WFS1, SEC11A, DLX4, APEH, PON2, ZNF823, PODNL1, KCNMB4, YWHAG, SBF2-AS1, ELOVL7, FIGNL1, BAZ1B, H2AJ, MTSS1, LRRC61, LSM5, RANBP10,
BCL7B, TBCK, ATP5MF, EIF4A3, MRPS17, LSR, CRLS1, STK38L, PTCD1, MRPL1, DNAH10, ZDHHC3, MAPK1, GLB1, HSPB1, SULT2B1, ATXN10, BSG, PARP12, RASSF1, TBL2, NDUFA5, LARGE2, ST7-AS1, NAPEPLD,
MYH15, BTBD10, LTK, RAD51AP1, SLC25A13, ZCWPW1, EIF2AK1, ABCA3, GLB1L2, EFCAB10, PRICKLE3, ARL4C, NAPB, NR1D1, TMEM80, RANBP1, CLCC1, SMIM3, CYP4V2, IMMP2L, TMUB1, VPS26A, PSMD6, PHYH, PDE6D,
SLC16A1, CEBPZ, PI4K2B, KPNA2, ST7, ZNF280D, PPIA, PTPN3, ABCF2, SOCS2, UBE2N, STRAP, APOBEC3B, BLM, SNORD86, EXOC6, PKMYT1, ABLIM2, LCLAT1, PRKD3, SPR, SMIM30, CBLL1, ALOXE3, APOBEC3A,
CUEDC2, PAXIP1-AS2, UNC45A, HIGD1A, CDCA8, ZNF799, PRAG1, FAM76A, FAM171B, FGGY, PAICS, TNNC1, JAG1, CNOT4, SELENOF, AFF1, ACY1, NUDT8, MCIDAS, HSPD1, PRPF40B, SSBP1, CLCN5, ZNF425, GRIN2D,
EZH2, C4orf33, SPC25, CTSD, MTCH2, MND1, ZDHHC4, AP3S2, SLC4A2, PRC1-AS1, ANKRD31, LOC100130746, ACE, MKLN1, NOXO1, RASL11A, C5, POGLUT3, BTNL9, SPTLC1, PRR5L, PRORP, NETO2, CALM1, C10orf143,
LTA4H, PSMC2, PPID, SLC35F6, H1-0, MIR4653, KLHL42, NRARP, CD79A, ZNF620, TRIM54, PLB1, HEXB, CIT, B3GALNT2, GNB1L, BUD31, ABHD14A-ACY1, CLCN3, ITGB1BP1, CCDC71L, ENO3, OGDH, ZFP36L1, FDX1,
FUT4, SMARCD2, AEN, SKP2, RGS14, EIF4G2, HOXB9, SLC68A1, RINT1, PLTP, TRIM65, MT1E, MIR3656, CYB5R2, ST7-AS2, SUCO, PCBD2, SLC12A2, KRTCAP3, RCC1L, RAD54B, ARAP2, LACTB2, AFAP1L2, CTNNB1,
LSMEM2, GRK4, TNFRSF19, GSTCD, NRP1, LIMK1, BTG3, SLC2A3, TMEM248, RRM1, IRS1, IFI27, PHETA2, LOC440028, STX3, PAXIP1, SLC2A1, NUP37, OPN3, CMA1, ARPIN-AP3S2, ABLIM1, RNF170, CCNP, SUMO3,
RORA, NUP42, GULP1, MPHOSPH6, POLG, SCRN1, UBE2D1, MISP, SWI5, ZMYND12, PKP4, POLD2, STAMBPL1, TAF12, LARS2, TRIB1, NFAT5, PLCB3, LSMEM1, SLC30A3, ZMYM1, AIFM3, TMEM141, IPO7, GPR161,
TPK1, FAT1, BCLAF3, LOC113230, MNS1, FAM81A, FANCL, POT1, PTGES3, DNAJC8, TMEM35B, UBE2I, SEPTIN3, MAFG-AS1, WASL, FDX2, ATOX1, DUSP16, SMKR1, LYPLAL1, ARL6IP1, SYP, CC2D1A, DDIAS, LINC01003,
LOC100132731, ATIC, GALK2, BLVRA, NAGA, PRR29, LOC100506674, SNHG15, KMO, DYNLL1, RUNDC3A, KREMEN2, UBE2D3, COQ9, MMEL1, RAD51B, HAUS2, MAP3K8, ICMT, PELI1, KCNJ13, FSD1L, FIS1, FRMD5, METTL2B,
HERPUD2, NAP1L4, ZNF441, TFAM, PMS2, MASTL, GEM, RHOU, CPSF4, ATPSCKMT, SYNE3, SCG2, GALNT6, MKRN1, EFCAB14, CORIN, SLC16A6, C2orf15, ZNRF3, SLC38A5, TBC1D8B, DUOX1, LOC100294033, CASS4, TMEM147,
PTCD2, DNMBP, ATP6V1E1, CPT2, SLC67A2, ATP5F1B, RPP25L, B3GNT4, SHISA5, TUBB3, TUBB4B, C7orf25, OAS3, F12, LRRC57, ELP4, KYAT3, PRXL2B, NUP54, PRDM4, GSTK1, IQGAP1, TRMU, SMNDC1, PGGHG,
AK3, CASP2, FMNL3, MORC4, ANKRD13C, SEPTIN7, CCM2, PERP, PSMG3, MIR4658, CEMIP, ADCK2, LOC645405, SLC25A40, SBSPON, AP5M1, DNAJC2, PDE8B, NFE2, DCLRE1B, PBK, SAV1, FHIT, PATL1, PTER,
CCT6A, PRICKLE2, DUT, FUT1, KDM7A, ARHGEF39, SERINC5, MRFAP1L1, CHRM4, PSD, ZNF511, PSME3, LCORL, TSPAN12, SIRAL1, SLC1A5, SRD5A3

Low expression (876):
SUPT4H1, WHR1, KLC4, RXRB, NFKBIL1, SNHG20, PGS1, YPEL2, ZNF771, SRF, INPP5K, UNK, TRIM39, SEC24B-AS1, TRIM39-RPP21, C20orf204, ACMSD, TIGD7, SGSM2, CCDC28A, KDM5A, KLHDC3, CNPY3, SMG8, DXO,
ALOX12, LY6G5B, ASCC2, MRPS21, VPS52, SNORD83A, BAG6, ZNF419, TAF8, RECQL5, GRB2, ZNF480, CCDC39, LOC339666, SLC38A12, MIR1204, AMHR2, DOLPP1, WASH3P, GPHRA, TRAPPC2B, ZNF264, TMEM217, GUSBP4, RPP21,
MBD2, ZBTB22, WDR46, MMUT, MIR877, WBP2, VARS2, QPCTL, USP49, TSPOAP1-AS1, DHX16, HSP90AB2P, RING1, CCDC167, MIR4641, RTCA-AS1, MIR1281, TBCC, FAM228B, RGL2, GTF2H4, LOC344967, DNAJC3-DT, SKIC2, MGA,
NAT9, CUL7, TAB1, ITGA10, ZNF490, ZZEF1, ZNF417, TAF11, LOC145837, ZNF26, CTSW, TMEM205, TMEM94, GOLGA3, ZNF773, GUSBP1, THOC5, C6orf89, RIOK3, UBR2, CNNM3-DT, MED20, RYR1, RSPH9, NOL7,
VCF1, ARHGEF25, TTC14, TNK2-AS1, COG1, LOC100506276, JRK, MBTD1, SLC25A53, DPH1, ZFAND3, TUBE1, TBC1D22B, CMTR1, MTNAP1, PEMT, ITGAM, PPP2R5D, NPIPB5, GGN, COX11, LEMD2, PCDHGA10, ZNF318, IDH1-AS1,
GGA3, HCG18, NAA38, WNK1, MNT, SNHG32, ZNF512B, NOL12, AGER, TANGO2, PCDHGA6, ZNF550, LATS1, KPNA5, ATF4, TFIP11, SNORD83B, PHF3, ATAT1, PCDHGB3, NCBP3, GPANK1, PCDHGA5, SBF1, TMEM53,
PCDHGA11, CYTH1, TPM3P9, MIR22, WDR97, CYB5R3, ASCC3, VMAC, MTMR4, PCDHGB7, BRPF3, LARS1, ZNF586, BNIP3, LOC100129216, ZNF83, ULK1, DNAH17, PCDHGB2, SAP30BP, MARF1, BYSL, TMEM256, AFMID, PCDHGA2,
GCNT7, PCDHGA9, SHPRH, MIR4461, AGAP5, PCDHGA12, ZMIZ1, PCDHGA7, PCDHGB1, PCDHGB4, HINT3, USP36, RPL7L1, PCDHGA4, PCDHGA3, SRRD, SNORD58C, CDYL, PCDHGA8, ZNF446, C1orf220, TCEA2, PCDHGC5, SPOCK2, TJAP1,
PCDHGC4, LOC100653247, CIDECP1, DRG2, PCDHGB5, ZNF70, QKI, COXFA4L2, ZSCAN22, LOC100506235, SUGT1P3, PCDHGB6, TFPT, TINCR, BORCS6, RAD52, KTN1-AS1, ZNF75A, VTA1, MIR3934, EOLA2-DT, H1-4, KCNAB3, SMCR8, PDP2,
ZNF221, GNL1, VEZF1, ENGASE, PCDHGA1, SENP6, CCDC157, LINC02878, MDC1, ZNF304, EVL, SNAP47, POLR1HASP, ZNF732, TRIM46, PEX3, LOC100130331, FAM229B, MARCHF1, NIPSNAP3B, PCDHGC3, VPS35L, TLCD4-RWDD3, FRS3, DUSP22,
ZNF543, ATF6B, PMM1, INAFM2, EIF3CL, SGSM3, CSNK2B, TUG1, JARID2, TDP2, RAB12, BCKDHB, ABT1, DNAH14, MRPL14, GCAT, ZNF224, MAP3K7, ZC3H7B, TMC2, NUDT3, LINC00933, RPL38, FAM131A, PGM3,
CRYBB2P1, PRP4K, MRPL2, ANKRD44, SMCHD1, ABCB9, MIR3610, PES1, ANKRD36B, MRPS23, ABI3BP, RIPOR3, WHAMMP3, DYNLT2, SSR1, EMID1, SNRPC, LOC100507599, RAPGEF1, COIL, DNAAF8, LOC100379224, CHD3, YIPF3, PLEKHG4B,
CASTOR1, RMC1, CHD6, LINC00630, HACE1, ZNF778, LOC284009, RPS6KB1, ARFGAP1, ZBTB37, RNF185, TNXB, TTC28, RHBDD3, ZNF341, LOC389765, PLEKHM3, AHI1, ZFP64, MTRR, NUP153, PIPSL, ZNF813, DRC3, PLOD2,
VAMP2, DCTN1-AS1, TTC28-AS1, MKS1, ZNF225, TRIM17, UTP18, ATP6V1G2, ZBTB12, CEP192, FOXP1, ZNF227, LOC100506639, MDGA1, MIR3615, PRPF8, GAMT, RNFT1, ARMC2, UBE2G1, LOC400927, CHKB-CPT1B, SCPEP1, LMBRD1, LARP6,
RNMT, CFL1P1, SLC60A2, FOXP4, LOC728752, MAPK14, USP30-AS1, CCPG1, SAXO2, FBXL12, NACA2, PBXIP1, MON2, BTN2A1, LOC100133331, SGK2, FXR2, SF3B5, KRABD3, TEN1-CDK3, EVI5L, LINC01431, SFT2D1, FLJ38717, TRABD,
ARSA, MIR3653, LOC100132240, PFAS, LINC00539, NPHP3-AS1, ZNF322, VARS1, SLC35H1, GK, SLC39A7, TRIM27, ARID1B, EIF4ENIF1, MRPS18A, AFG1L, SMARCB1, PAN3-AS1, IFT172, ABCA11P, KSR1, NCOA7, PPIL4, BORCS8-MEF2B, PNLDC1,
XPO5, SPAG9, ZCWPW2, TMEM45A, GID4, GALNT18, TYMSOS, PAK1IP1, VEGFA, S1PR5, MPST, ALAD, NUS1, BAK1, ATPAF2, EHMT2, NELFE, LOC100289098, LOC100132287, AK9, ZNF527, ALG11, RAI1, SNORD125, KCTD2,
PHF1, TBP, SCNN1D, MIR1291, MSH5-SAPCD1, KIAA0753, KCTD7, SMG6, MAP3K3, CHMP1B, CUL9, CNKSR3, POLDIP3, ZNF235, STXBP4, NBPF12, CAMK2G, SCIMP, GTF2H5, NUP43, GTPBP2, PRRC2A, NBPF15, PPIL1, L3HYPDH,
TDG, EXOC2, TMEM220, ALKBH5, FBXO9, TEN1, LOC100268168, SHISAL2B, PTRH2, SMIM13, ILRUN, MPV17L2, LOC100129518, ZCCHC24, KHDC1, SAPCD1, ZNRD2, ALG12, PRKCSH, PLIN5, LOC338667, KIFAP3, CHPT1, MIR4442, PROS1,
ASF1A, LOC100130172, ZDBF2, CUTA, LOC732360, CHKB, AAR2, ZNF585A, SLC26A10P, SEC63, CPT1B, MIAT, ALG10B, TAB2, MAMSTR, CD99P1, SEC14L1, SERINC1, MDN1, COL27A1, ZNF45, ABCC10, ATP8B2, OVCA2, AMZ1,
SNORD100, SNORD23, MRPS18B, ANKRD54, RTCB, GLT8D2, ZNF268, TBX21, TIAM2, ZGPAT, ANKRD6, LOC100507250, PHIP, MAPK7, CPSF4L, ZSCAN5A, ZNF461, HIP1R, ZNF407, LOC100129917, DNAAF1, NRG4, PRX, TOM1, NME2,
ANKS1A, PKD1L1, MSH5, SNORA81, LOC100093631, RPA1, ZNF16, SEPTIN9, NIPSNAP3A, H2AC15, ZNRD2-DT, PLPPR3, SPECC1L, UCKL1-AS1, PIGT, RIT1, HLA-DOB, ZNF578, VPS13A-AS1, NPR1, TXN2, EEF1AKMT3, SLC4A1AP, C1QTNF12, ZNF772,
CAMK2B, LOC100506124, SNORA71C, SEPTIN6, ERMARD, MTX3, ARHGAP24, PSMB6, MED23, NCKAP5L, MYLK-AS1, PPP1R11, MMS22L, CCNT1, LOC100507487, PCED1B, HELZ, IBTK, CCDC159, MIA3, LINC00921, PRR11, DEPTOR, COMMD5, RPL32P3,
AKAP1, ST6GAL1, RRP36, ATP5MC2, LRP5L, OTUD3, RSPH3, UTRN, TRIP4, PC, RABL2B, HCST, CNTROB, U2AF1L4, SNORA60, APOBEC2, DOP1A, FBXL20, WARS1, BACC1, MEX3C, ZBTB24, ZNF707, ZNF335, FECH,
SELENON, ZNF529, TMEM65, CCDC117, FLVCR1-DT, LOC100653137, SLC25A42, SMYD4, BORCS8, GAB1, CSAD, CKMT2-AS1, CDH23, TOP3A, HARS2, GCNT2, KLRG1, MED9, ANPEP, CACNA1G, DNAAF4-CCPG1, SAMD14, RNGTT, MRTFA, ZNF681,
ABCF1, PRPSAP2, TSSK6, POMK, CFAP221, CHKB-DT, DIDO1, TUBB4A, PRICKLE4, HDAC10, TUBGCP6, ZNF230, GUSBP11, SNORD48, MIR641, SNHG21, SELPLG, NEB, MCM5, TOMM6, LOC100506990, LRGUK, MIR1914, ZNF155, ZNF740,
MIR647, MED12, CHST3, ZKSCAN8, EEF1E1-BLOC1S5, APOOL, ACAT2, CDC5L, DIPK1A, MIF-AS1, NEURL4, CCHCR1, GAB3, MRPL45P2, ALKBH7, NUP85, SEMA3G, GOPC, ABHD8, MIF, TULP4, LOC100130219, SLC71A3P, AARS2, NDUFV2,
STRN, CLIP3, TMEM121, RFNG, SCAND1, ZNF460, ZMAT2, REXO4, TMEM150C, TMEM63B, RAB4B, FNBP1, AVIL, NKIRAS2, LOC100129215, EDEM3, ZFAT, DOCK11, USF3, HCG27, LOC100506551, FAM120B, DBIL5P, GHRL, MOK,
TMEM14B, RSPH4A, GTF2H2C, TUBB6, MARS1, CALCOCO1, CHEK2, PDXP, FAM168B, MAPK3, KCNK7, UBAP1L, MYLK, ITPR1, PRPF6, LOC100505620, RASAL2-AS1, LMBR1L, C16orf86, LOC100507554, ZNF845, UBALD1, MAP3K7CL, MIR1254-1, HNRNPA3P1,
MTERF4, MIA-RAB4B, HMGXB4, LLGL1, FANCE, GOLGA6L5P, ZKSCAN3, ZNF213-AS1, PLEKHH2, APOE, SPHK2, CDC50A, PKD1P1, HHAT, GTPBP1, BCL6, HDIP1, RASSF2, ZNF383, POFUT2, ZFTRAF1, MCM9, TAF1B, RBM4B, SEMA6C,
ZNF850, ACSL3, RHBDL1, AP1B1, ZNF137P, METTL22, WDR19, NUP88, H2BC17, VWA7, ZNF362, SUSD6, MTERF1, BRD2, ZNF559-ZNF177, OGFOD2, ZKSCAN4, EIF3L, ELMO2, TRIM62, ZNF274, KDM6A, CLASRP, SNORA71B, ATP6V1B1,
UBE2Q2P1, SLC7A5P2, MTG2, CTDP1, SNORD139, ARMC7, EIF4E3, PTGER4, KATNB1, BRD1, COX7A2, TBC1D24, FOXO4, FMR1-AS1, RPL23AP82, BLOC1S5, MIB2, ZBED6, MEA1, LOC644961, CA5BP1, LTBP2, ZBTB9, ZNF765, HHIPL2,
ZNF571-AS1, DHFR2, AASS, PSMG4, RWDD3, PMF1-BGLAP, ANKRD36C, SF3A1, SPSB3, MSTO2P, SMG1P3, DMWD, SNORA71E, LOC100507291, TMEM79, ANKRD65, EP300, PAFAH1B1, BOD1L1, PVT1, IKBKG, MCRIP1, NBR2, HCG25, PIM1,
AKAP10, TRAPPC1, ADA, RNF121, MIR1248, TYMS, RGL4, WDFY2, SNX31, LINC01176, DDT, ACAP2, PEG10, SLC12A5, LRRC37A2, ZNF17, CAPS, LOC100507306, ZNF177, CDKAL1, WRNIP1, ZNF624, SNORD49B, PIAS3, SLC2A11,
MRPS10, DVL2, CIB2, ZNF615, MED31, QRSL1, AFAP1L1, LMO4, FOXD2, SNORA29, CLEC4A, SNORA67, RHBDL3, CABLES1, ARHGAP9, RNF215, CCDC181, CNIH2, MCAT, LYRM2, LOC730183, SH3PXD2A, MAP3K4, MT-TS1, ARAP1-AS2,
RPS18
